Organism: Homo sapiens
Source: Enrichr library Rare Diseases GeneRIF ARCHS4 Predictions
Set type: genes associated with a disease
Resource: https://www.ncbi.nlm.nih.gov/gene/about-generif

Genes (200):
ABCD1, ABHD12, ABR, ACAP3, ACP2, ACP5, AGAP3, AGT, AKT1, AKT1S1, ALDH4A1, AMDHD2, ANAPC2, ANKRD52, AP1B1, AP1S1, AP2B1, AP3D1, APH1A, APLP2, APOC1, APP, ARF3, ARFGAP1, ARHGEF10L,
ARHGEF11, ARL8A, ATN1, ATP13A2, ATP6AP1, ATP6V0C, ATRN, ATXN2L, ATXN7L3, BAG6, BSG, CALM3, CAPNS1, CARM1, CCAR2, CD68, CD81, CDC42BPB, CENPB, CEP170B, CERS2, CHMP4B, CIC, CLCN7, CLIP2,
CLPTM1, CLSTN3, CLUH, CTSB, CTSD, CTSZ, CYP27A1, DAB2IP, DAGLA, DNAJB2, DNAJC5, DVL1, DVL3, DYNLL2, EIF4G1, ENTPD6, EPHX1, ERF, FAM168A, FAM168B, FAM20C, FBXL19, FCGRT, GAA, GANAB,
GDI1, GIT1, GLUD1, GNB1, GNB2, GNL1, GPR107, GRINA, GSK3A, HDLBP, HNRNPUL2, INF2, INPPL1, INTS1, IRAK1, ITPK1, KHSRP, KIAA0930, KLC2, KLF16, LAMP1, LASP1, LONP1, LRP3, LSS,
MAFG, MAN2B1, MEGF8, MGAT1, MGAT4B, MINK1, MLLT1, MOGS, MTCH1, MTSS2, NACC1, NACC2, NAGLU, NCOR2, NCS1, NDST1, NECTIN2, NELFB, NEURL4, NFE2L1, NOMO1, NOMO2, NOP9, NUCB1, OGFR,
OSGIN1, P4HB, PC, PCYT2, PDXK, PIP5K1C, PKM, PLD3, PLEKHM2, PLXNB2, PNPLA6, POR, PPP1R9B, PPP6R2, PRKACA, PRKCSH, PRPF19, PRRC2A, PSAP, PSMD3, PTMS, PTPA, PTPN23, RAB35, RAB5C,
RNF187, RRBP1, RUSF1, SBF1, SCAF1, SCRIB, SDF4, SEC61A1, SENP3, SEPHS2, SEPTIN9, SIRPA, SLC27A4, SLC39A7, SLC4A2, SMG5, SPTAN1, SRC, SREBF2, SRXN1, STRN4, SUPT5H, SUPT6H, SURF4, TAOK2,
TBC1D9B, TFE3, TMEM259, TMEM63B, TNPO2, TNS3, TOLLIP, TOM1, TPCN1, TPD52L2, TRAF7, TSPAN4, TTYH3, U2AF2, UPF1, USF2, USP5, VAC14, VAV2, WDR81, YKT6, YWHAG, ZC3H7B, ZDHHC5, ZNF865

Gene set: Progressive non-fluent aphasia
